Natural killer cell, Peritoneal fluid
Homo sapiens, CellMarker 2.0

Cell Ontology: CL:0000623
Papers: Mass cytometry analysis reveals a distinct immune environment in peritoneal fluid in endometriosis: a characterisation study. BMC medicine 2020 (PMID 31907005)
Tissue: Peritoneal fluid
Condition: normal

Marker genes (8):
- FCGR3A (Fc gamma receptor IIIa): reported as CD16; experiment (PMID 31907005)
- IL7R (interleukin 7 receptor): reported as CD127; experiment (PMID 31907005)
- HLADR: experiment (PMID 31907005)
- KIR2DL3 (killer cell immunoglobulin like receptor, two Ig domains and long cytoplasmic tail 3): experiment (PMID 31907005)
- NCAM1 (neural cell adhesion molecule 1): reported as CD56; experiment (PMID 31907005)
- KIR2DL2 (killer cell immunoglobulin like receptor, two Ig domains and long cytoplasmic tail 2): experiment (PMID 31907005)
- KLRD1 (killer cell lectin like receptor D1): reported as CD94; experiment (PMID 31907005)
- KLRC1 (killer cell lectin like receptor C1): reported as NKG2A; experiment (PMID 31907005)
